GO term: deoxyribonucleoside triphosphate catabolic process
Species: Caenorhabditis elegans
Database: Gene Ontology annotations
Description: The chemical reactions and pathways resulting in the breakdown of a deoxyribonucleoside triphosphate, a compound consisting of a nucleobase linked to a deoxyribose sugar esterified with triphosphate on the sugar.
Identifier: GO:0009204
Synonyms: deoxyribonucleoside triphosphate breakdown; deoxyribonucleoside triphosphate catabolism; deoxyribonucleoside triphosphate degradation
Parent terms: is a nucleotide catabolic process; is a deoxyribonucleoside triphosphate metabolic process; is a deoxyribose phosphate catabolic process
Child terms with annotated genes: dGTP catabolic process (1)
Aspect: biological process
Evidence codes: IEA electronic annotation

Genes annotated directly (1):
- hap-1 (Inosine triphosphate pyrophosphatase): involved in, IEA

Further genes annotated to more specific terms (1):
- sahd-1 (Deoxynucleoside triphosphate triphosphohydrolase sahd-1)
